cytokine activity
Homo sapiens, Harmonizome dataset GO Molecular Function Annotations 2023

Functions to control the survival, growth, differentiation and effector function of tissues and cells. (Gene Ontology, GO_0005125)

Link: http://amigo.geneontology.org/amigo/term/GO:0005125
Set type: molecular function
Association: gene-molecular function associations from curated gene annotations
Measurement: association by literature curation

Genes (179):
ADIPOQ, AIMP1, ALKAL1, ALKAL2, AMH, BMP10, BMP15, BMP2, BMP3, BMP4, BMP5, BMP6, BMP7, BMP8A, BMP8B, BTF3P11, C5, CCL1, CCL11, CCL13, CCL14, CCL15, CCL16, CCL17, CCL18,
CCL19, CCL2, CCL20, CCL21, CCL22, CCL23, CCL24, CCL25, CCL26, CCL27, CCL3, CCL3L1, CCL4, CCL4L1, CCL5, CCL7, CCL8, CD70, CLCF1, CNTF, CRLF1, CSF1, CSF2, CSF3, CX3CL1,
CXCL1, CXCL10, CXCL11, CXCL12, CXCL13, CXCL16, CXCL2, CXCL3, CXCL5, CXCL6, CXCL8, CXCL9, EDN1, ENC1, EPO, FAM3B, FAM3C, FAM3D, FGF2, GDF1, GDF10, GDF11, GDF15, GDF2, GDF3,
GDF5, GDF6, GDF7, GDF9, GPR15LG, HMGB1, IFNA1, IFNA10, IFNA14, IFNA16, IFNA17, IFNA2, IFNA21, IFNA4, IFNA5, IFNA6, IFNA7, IFNA8, IFNB1, IFNE, IFNG, IFNK, IFNL4, IFNW1, IL10,
IL11, IL12A, IL12B, IL15, IL16, IL17A, IL17D, IL17F, IL18, IL19, IL1A, IL1B, IL2, IL22, IL26, IL3, IL31, IL33, IL34, IL36A, IL36B, IL36G, IL37, IL38, IL4,
IL5, IL6, IL7, IL9, INHA, INHBA, INHBB, INHBC, INHBE, KITLG, KLF5, LEFTY1, LEFTY2, LIF, MEN1, MSTN, NDP, NODAL, NRG1, OSM, PF4, PF4V1, PPBP, SCGB3A1, SLURP1,
TGFB1, TGFB2, TGFB3, TIMP1, TNF, TNFSF11, TSLP, VEGFA, WNT1, WNT10A, WNT10B, WNT11, WNT16, WNT2, WNT2B, WNT3, WNT3A, WNT4, WNT5A, WNT5B, WNT6, WNT7A, WNT7B, WNT8A, WNT8B,
WNT9A, WNT9B, XCL1, XCL2
